Gene set: Glycosaminoglycan biosynthesis
Species: Caenorhabditis elegans
Database: WormEnrichr library KEGG 2019
Set type: genes taking part in a curated pathway

Genes (14):
bre-4, fut-8, hse-5, hst-1, hst-2, hst-3.2, mig-22, rib-1, rib-2, sqv-2, sqv-3, sqv-5, sqv-6, sqv-8
